Organism: Homo sapiens
Source: Enrichr library lncHUB lncRNA Co-Expression
Set type: genes whose expression correlates most with the named gene across public RNA-seq samples
Resource: https://amp.pharm.mssm.edu/lnchub/

Genes (100):
SLC37A1, SLC26A6, AXIN2, ADIRF, VSIG2, VIL1, MNX1, UPK3A, ASCL2, RPIA, ZNF888, CDX1, ERICH6B, MKRN2OS, ZNF816-ZNF321P, TRABD2A, ENTPD6, RAB15, SSH3, CDK8, BCAT2, POF1B, HOXA13, GGT6, UPK1A,
IDH1, VSIG10, ENGASE, BMP4, OSR1, BLCAP, NIPAL1, ATP2C2, ELF3, ADAP1, CAB39L, ACER2, PLA2G2F, TSPAN6, OVOL1, ACSL5, NEK3, SPIRE2, COX19, CDX2, SHISA5, QARS1, ID1, R3HDML, BICDL2,
SAXO5, CCDC183, SNCG, FAM3D, PTK6, PLEKHG6, ZNF816, TBX3, GNL3, TMC7, GPX2, SP6, STAP2, PPARG, PIK3C2B, TMEM97, SCAP, B3GNT3, CYP4F12, SNX31, SLC52A3, SRC, TMEM184A, TMEM45B, SLC39A2,
SH3GLB2, SIRAL2, GET4, CDH17, PSCA, SRMS, ZNF600, SMAGP, ZDHHC20, EVX1, TMEM238L, DPEP1, PWWP2B, JRK, UPK2, TRIM31, EPS8L3, ARID3A, LRATD1, BCL2L14, ARHGAP27, TSEN2, ACOXL, GPR35, CLDN4

Gene list: EVX1-AS
